# central retinal artery occlusion

Organism: Homo sapiens
Source: Rat Genome Database disease ontology annotations
Evidence codes: IAGP association of genotype and phenotype

A retinal artery occlusion characterized by blockage of blood flow through the central retinal artery.

Genes annotated directly (1):
- COL4A4 (collagen type IV alpha 4 chain): IAGP from ClinVar PMID:12028435

Identifier: DOID:13098
Parent terms: is a retinal artery occlusion
